# Hirschsprung's disease

Organism: Danio rerio
Source: Alliance of Genome Resources disease annotations
Evidence codes: IEA electronic annotation; TAS traceable author statement

A megacolon that is characterized by a blockage of the large intestine due to improper muscle movement in the bowel.

Associated genes (39):
- gdnfb (glial cell derived neurotrophic factor b): implicated via orthology, IEA based on GDNF (Hsa); IEA based on Gdnf (Mmu)
- gstt1a (glutathione S-transferase theta 1a): implicated via orthology, IEA based on GSTT1 (Hsa)
- kitb (KIT proto-oncogene, receptor tyrosine kinase b): marker via orthology, IEA based on KIT (Hsa)
- nrtn (neurturin): implicated via orthology, IEA based on NRTN (Hsa)
- gstm.2 (glutathione S-transferase mu tandem duplicate 2): implicated via orthology, IEA based on GSTM1 (Hsa)
- kita (KIT proto-oncogene, receptor tyrosine kinase a): marker via orthology, IEA based on KIT (Hsa)
- stx1a (syntaxin 1A (brain)): implicated via orthology, IEA based on STX1A (Hsa)
- gfra1a (gdnf family receptor alpha 1a): implicated via orthology, IEA based on Gfra1 (Mmu)
- gstt1b (glutathione S-transferase theta 1b): implicated via orthology, IEA based on GSTT1 (Hsa)
- ngfra (nerve growth factor receptor a (TNFR superfamily, member 16)): marker via orthology, IEA based on NGFR (Hsa)
- ntrk1 (neurotrophic tyrosine kinase, receptor, type 1): marker via orthology, IEA based on NTRK1 (Hsa)
- ngfrb (nerve growth factor receptor b): marker via orthology, IEA based on NGFR (Hsa)
- itgb1b (integrin subunit beta 1b): implicated via orthology, IEA based on Itgb1 (Mmu)
- ihhb (Indian hedgehog signaling molecule b): implicated via orthology, IEA based on Ihh (Mmu)
- gdnfa (glial cell derived neurotrophic factor a): implicated via orthology, IEA based on Gdnf (Mmu); IEA based on GDNF (Hsa)
- sox10 (SRY-box transcription factor 10): implicated, TAS (t3) PMID:28207737 | implicated via orthology, IEA based on SOX10 (Hsa)
- ihha (Indian hedgehog signaling molecule a): implicated via orthology, IEA based on Ihh (Mmu)
- ednrba (endothelin receptor type Ba): implicated via orthology, IEA based on Ednrb (Rno); IEA based on EDNRB (Hsa); IEA based on EDNRB (Hsa), Ednrb (Mmu), Ednrb (Rno)
- ache (acetylcholinesterase (Yt blood group)): marker via orthology, IEA based on ACHE (Hsa)
- gfra1b (gdnf family receptor alpha 1b): implicated via orthology, IEA based on Gfra1 (Mmu)
- itgb1a (integrin subunit beta 1a): implicated via orthology, IEA based on Itgb1 (Mmu)
- shha (sonic hedgehog signaling molecule a): implicated via orthology, IEA based on SHH (Hsa)
- gstm.1 (glutathione S-transferase mu, tandem duplicate 1): implicated via orthology, IEA based on GSTM1 (Hsa)
- zeb2a (zinc finger E-box binding homeobox 2a): implicated via orthology, IEA based on ZEB2 (Hsa)
- med24 (mediator complex subunit 24): implicated, TAS (w24) PMID:26685876
- wnt8b (wingless-type MMTV integration site family, member 8b): implicated via orthology, IEA based on WNT8B (Hsa)
- pink1 (PTEN induced kinase 1): implicated via orthology, IEA based on Pink1 (Dme)
- aebp2 (AE binding protein 2): implicated via orthology, IEA based on Aebp2 (Mmu)
- hdac8 (histone deacetylase 8): marker via orthology, IEA based on HDAC8 (Hsa)
- shhb (sonic hedgehog signaling molecule b): implicated via orthology, IEA based on SHH (Hsa)
- ret (ret proto-oncogene receptor tyrosine kinase): implicated, TAS (hu2846) PMID:39725172; TAS (hu2846) PMID:42063560; TAS (wmr1) PMID:36300492; 1 more | implicated via orthology, IEA based on RET (Hsa), Ret (Mmu)
- itgb1b.1 (integrin, beta 1b.1): implicated via orthology, IEA based on Itgb1 (Mmu)
- ednrbb (endothelin receptor type Bb): implicated via orthology, IEA based on EDNRB (Hsa); IEA based on Ednrb (Rno); IEA based on EDNRB (Hsa), Ednrb (Mmu), Ednrb (Rno)
- slc2a1a (solute carrier family 2 member 1a): marker via orthology, IEA based on SLC2A1 (Hsa)
- slc2a1b (solute carrier family 2 member 1b): marker via orthology, IEA based on SLC2A1 (Hsa)
- edn3b (endothelin 3b): implicated via orthology, IEA based on EDN3 (Hsa); IEA based on EDN3 (Hsa), Edn3 (Mmu)
- erbb2 (erb-b2 receptor tyrosine kinase 2): implicated via orthology, IEA based on Erbb2 (Mmu)
- itgb1b.2 (integrin, beta 1b.2): implicated via orthology, IEA based on Itgb1 (Mmu)
- zeb2b (zinc finger E-box binding homeobox 2b): implicated via orthology, IEA based on ZEB2 (Hsa)

Further genes annotated to more specific terms (3):
mpz rmrp kifbp

Identifier: DOID:10487
Synonyms: aganglionic megacolon; colonic aganglionosis; congenital intestinal aganglionosis; congenital megacolon; Hirschsprung disease; Hirschsprungs disease
Parent terms: is a megacolon; is a Digestive System Abnormalities
Child terms with annotated genes: Goldberg-Shprintzen syndrome (1); Mowat-Wilson syndrome (2); PCWH syndrome (2); cartilage-hair hypoplasia (1); Waardenburg Syndrome Type 4 (4)
